Organism: Mus musculus
Source: Enrichr library MGI Mammalian Phenotype Level 4 2024
Set type: genes associated with a phenotype
Resource: http://www.informatics.jax.org/

Genes (11):
- Actn4 (actinin alpha 4)
- Adamts3 (ADAM metallopeptidase with thrombospondin type 1 motif 3)
- Chtop (chromatin target of PRMT1)
- Exoc3l2 (exocyst complex component 3-like 2)
- Prmt7 (protein arginine N-methyltransferase 7)
- Psph (phosphoserine phosphatase)
- Rpgrip1l (Rpgrip1-like)
- Setd5 (SET domain containing 5)
- Sh3pxd2a (SH3 and PX domains 2A)
- Traf6 (TNF receptor-associated factor 6)
- Zmynd11 (zinc finger, MYND domain containing 11)

Gene set: Abnormal Ductus Venosus Valve Topology MP:0013878
